# Cercopithecine alphaherpesvirus 2 tegument protein UL51 (gene: UL51)

Organism: Homo sapiens
Source: Enrichr library Virus-Host PPI P-HIPSTer 2020
Set type: human proteins that interact, or are predicted to interact, with a virus or viral protein
Resource: http://phipster.org/

Genes (9):
GGA3, TOM1L1, STAM2, TOM1, TOM1L2, GGA1, STAM, GGA2, HGS
